# hereditary spastic paraplegia 84

Organism: Caenorhabditis elegans
Source: Alliance of Genome Resources disease annotations
Evidence codes: IEA electronic annotation

A hereditary spastic paraplegia characterized by onset in the first 2 decades of life of slowly progressive walking difficulties due to lower limb weakness, stiffness, and spasticity that has material basis in homozygous or compound heterozygous mutation in the PI4KA gene on chromosome 22q11.21.

Associated genes (1):
- pifk-1A (1-phosphatidylinositol 4-kinase;PhosphoInositide Four Kinase (PI-4 Kinase)): implicated via orthology, IEA based on PI4KA (Hsa)

Identifier: DOID:0112347
Synonyms: spastic paraplegia 84 autosomal recessive; SPG84
Parent terms: is a autosomal recessive disease; is a hereditary spastic paraplegia
